Gene set: Ridged Nails
Species: Homo sapiens
Database: Harmonizome dataset DisGeNET Gene-Phenotype Associations
Link: https://www.disgenet.org/browser/0/1/0/C0423820
Set type: phenotype
Association: gene-phenotype associations curated from genetic association studies
Measurement: genetic association by data aggregation from genome-wide association and other genetic association studies

Genes (21):
- ATP2A2 (ATPase sarcoplasmic/endoplasmic reticulum Ca2+ transporting 2)
- CTSK (cathepsin K)
- DKC1 (dyskerin pseudouridine synthase 1)
- EFNB1 (ephrin B1)
- ERCC2 (ERCC excision repair 2, TFIIH core complex helicase subunit)
- ERCC3 (ERCC excision repair 3, TFIIH core complex helicase subunit)
- FERMT1 (FERM domain containing kindlin 1)
- FOXN1 (forkhead box N1)
- GTF2E2 (general transcription factor IIE subunit 2)
- GTF2H5 (general transcription factor IIH subunit 5)
- IKBKG (inhibitor of nuclear factor kappa B kinase regulatory subunit gamma)
- KRT14 (keratin 14)
- KRT5 (keratin 5)
- LMX1B (LIM homeobox transcription factor 1 beta)
- MPLKIP (M-phase specific PLK1 interacting protein)
- MSX1 (msh homeobox 1)
- RNF113A (ring finger protein 113A)
- SLC39A4 (solute carrier family 39 member 4)
- TERT (telomerase reverse transcriptase)
- TINF2 (TERF1 interacting nuclear factor 2)
- WNT10A (Wnt family member 10A)
